Cell type: Neuroendocrine cell, Fetal pancreas
Species: Homo sapiens
Database: CellMarker 2.0
Cell Ontology: CL:0000165
Papers: Neuron-specific enolase (NSE) as a neuroendocrine cell marker in the human fetal pancreas. Acta histochemica 1989 (PMID 2500832)
Tissue: Fetal pancreas
Condition: normal

Marker genes (1):
- Neuron-specific enolase: experiment (PMID 2500832)
